Gene set: IRF5
Species: Homo sapiens
Database: Harmonizome dataset Pathway Commons Protein-Protein Interactions
Description: interferon regulatory factor 5. This gene encodes a member of the interferon regulatory factor (IRF) family, a group of transcription factors with diverse roles, including virus-mediated activation of interferon, and modulation of cell growth, differentiation, apoptosis, and immune system activity. Members of the IRF family are characterized by a conserved N-terminal DNA-binding domain containing tryptophan (W) repeats. Multiple transcript variants encoding different isoforms have been found for this gene, and a 30-nt indel polymorphism (SNP rs60344245) can result in loss of a 10-aa segment. [provided by RefSeq, Mar 2010] (NCBI Entrez Gene Database, 3663)
Link: http://www.ncbi.nlm.nih.gov/gene/3663
Set type: interacting protein
Association: protein-protein associations from low-throughput or high-throughput protein-protein interaction data
Measurement: association by data aggregation

Genes (37):
- ALPI (alkaline phosphatase, intestinal)
- BNC2 (basonuclin zinc finger protein 2)
- CEP152 (centrosomal protein 152)
- CHUK (component of inhibitor of nuclear factor kappa B kinase complex)
- COPS2 (COP9 signalosome subunit 2)
- COPS3 (COP9 signalosome subunit 3)
- COPS4 (COP9 signalosome subunit 4)
- COPS5 (COP9 signalosome subunit 5)
- COPS6 (COP9 signalosome subunit 6)
- COPS7B (COP9 signalosome subunit 7B)
- COPS8 (COP9 signalosome subunit 8)
- CREBBP (CREB binding lysine acetyltransferase)
- EP300 (EP300 lysine acetyltransferase)
- GPS1 (G protein pathway suppressor 1)
- GRB2 (growth factor receptor bound protein 2)
- GTPBP1 (GTP binding protein 1)
- GTPBP2 (GTP binding protein 2)
- HDAC1 (histone deacetylase 1)
- HIVEP1 (HIVEP zinc finger 1)
- IKBKE (inhibitor of nuclear factor kappa B kinase subunit epsilon)
- IRF3 (interferon regulatory factor 3)
- IRF6 (interferon regulatory factor 6)
- IRF8 (interferon regulatory factor 8)
- KAT2B (lysine acetyltransferase 2B)
- MAVS (mitochondrial antiviral signaling protein)
- MYD88 (MYD88 innate immune signal transduction adaptor)
- NCOR1 (nuclear receptor corepressor 1)
- NCOR2 (nuclear receptor corepressor 2)
- PPM1G (protein phosphatase, Mg2+/Mn2+ dependent 1G)
- RGS3 (regulator of G protein signaling 3)
- SGTA (small glutamine rich tetratricopeptide repeat co-chaperone alpha)
- SIN3A (SIN3 transcription regulator family member A)
- TBK1 (TANK binding kinase 1)
- TRAF6 (TNF receptor associated factor 6)
- TRIM15 (tripartite motif containing 15)
- UBC (ubiquitin C)
- XPO1 (exportin 1)
